# PC(14:0/14:0)

Organism: Homo sapiens
Source: Harmonizome dataset HMDB Metabolites of Enzymes
Set type: metabolite
Association: protein-metabolite associations by manual literature curation
Measurement: association by literature curation

Genes (77):
ATP10B, SCGB1A1, PLA2G3, PEBP1, ATP11C, ATP11B, PLA2G2D, ABCB4, PLA2G2A, PTDSS1, PLA2G4D, CHKA, MOGAT2, PLA2G5, PLSCR3, LRAT, ARFGAP1, PCYT1B, PLD1, PITPNM2, LYPLA1, PLA2G6, ATP11A, ATP8A2, PLA2G4C,
PLA2G2C, PLSCR4, SGMS2, PLSCR2, CEPT1, PLD2, CLC, ATP10A, ATP8B1, APOA5, PEMT, PLD3, PLSCR1, PITPNB, PLB1, PITPNA, PCYT1A, PLA2G1B, PLD4, PLA2G12B, ATP8B3, LPCAT1, PLA2G12A, SGMS1, PLA2G4E,
PLA2G4A, PLA2G2F, PLA2G4B, PLSCR5, PEBP4, BDH1, LYPLA2, ATP8B4, PLA2G15, LCAT, PITPNM1, CHPT1, PNPLA6, PLCD3, PITPNM3, PLTP, PLD6, PLA2G2E, PLA2G4F, PCTP, ATP8B2, ATP10D, LPCAT3, ATP8A1, LPCAT2,
PLA2G10, ATP9A

Link: http://www.hmdb.ca/metabolites/HMDB07866
